positive regulation of cell cycle process (GO:0090068)
Danio rerio, FishEnrichr library GO Biological Process 2018

Set type: genes annotated to a Gene Ontology biological process

Genes (10):
- pmaip1 (phorbol-12-myristate-13-acetate-induced protein 1)
- zgc:110269 (zgc:110269)
- fen1 (flap structure-specific endonuclease 1)
- aurkb (aurora kinase B)
- si:ch1073-266p11
- cspp1b (centrosome and spindle pole associated protein 1b)
- e2f8 (E2F transcription factor 8)
- pebp1 (phosphatidylethanolamine binding protein 1)
- e2f7 (E2F transcription factor 7)
- ndc80 (NDC80 kinetochore complex component)
